TPST2 (Homo sapiens): relations recorded in curated interaction databases

TPST2 interacts with ADPGK (BioGRID) [PMID 33961781]; ATP12A (BioGRID) [PMID 33961781]; ATP13A1 (BioGRID) [PMID 33961781]; ATP13A3 (BioGRID) [PMID 33961781]; ATP1A3 (BioGRID) [PMID 33961781]; ATP2A3 (BioGRID) [PMID 33961781]; ATP2B1 (BioGRID) [PMID 33961781]; ATP2B2 (BioGRID) [PMID 33961781]; ATP2B3 (BioGRID) [PMID 33961781]; ATP2B4 (BioGRID) [PMID 33961781]; ATXN10 (BioGRID) [PMID 33961781]; C1orf54 (BioGRID) [PMID 33961781]; CAMLG (BioGRID) [PMID 33961781]; CCR1 (HPRD) [PMID 17558413]; CCR2 (HPRD) [PMID 17558413]; CCR5 (BioGRID) [PMID 35420441]; CCR8 (HPRD) [PMID 17558413]; CHRNA3 (IntAct/BioGRID) [PMID 28514442, 33961781]; CHRNA4 (BioGRID) [PMID 33961781]; CHRNB2 (BioGRID) [PMID 33961781]; CHRND (IntAct/BioGRID) [PMID 28514442, 33961781]; CHRNE (BioGRID) [PMID 33961781]; CIP2A (BioGRID) [PMID 33961781]; CITED2 (BioGRID) [PMID 33961781]; CLEC12B (BioGRID) [PMID 33961781].
TPST2 interacts with CMKLR1 (HPRD) [PMID 17558413]; CMKLR2 (HPRD) [PMID 17558413]; CSE1L (BioGRID) [PMID 33961781]; CSGALNACT2 (IntAct/BioGRID) [PMID 28514442, 33961781]; CST4 (BioGRID) [PMID 33961781]; DDX39A (BioGRID) [PMID 32393512]; DSN1 (BioGRID) [PMID 33961781]; DUSP14 (BioGRID) [PMID 33961781]; DYM (BioGRID) [PMID 33961781]; EIF2B2 (BioGRID) [PMID 33961781]; EIF2B3 (BioGRID) [PMID 33961781]; EIF2B4 (BioGRID) [PMID 33961781]; EIF2B5 (BioGRID) [PMID 33961781]; ERLEC1 (BioGRID) [PMID 33961781]; GBF1 (BioGRID) [PMID 33961781]; GOLPH3 (BioGRID) [PMID 34473204]; GOLPH3L (BioGRID) [PMID 34473204]; GPR180 (BioGRID) [PMID 33961781]; GSDME (BioGRID) [PMID 33961781]; HEATR1 (BioGRID) [PMID 33961781]; HEATR3 (BioGRID) [PMID 33961781]; HLA-DQA1 (BioGRID) [PMID 33961781]; HTR3A (IntAct/BioGRID) [PMID 28514442, 33961781]; HTR3C (IntAct/BioGRID) [PMID 26186194, 28514442, 33961781]; INTS2 (BioGRID) [PMID 33961781].
TPST2 interacts with INTS3 (BioGRID) [PMID 33961781]; IPO4 (BioGRID) [PMID 33961781]; IPO7 (BioGRID) [PMID 33961781]; IPO8 (BioGRID) [PMID 33961781]; IPO9 (BioGRID) [PMID 33961781]; KDM8 (BioGRID) [PMID 33961781]; KLHL13 (BioGRID) [PMID 33961781]; KLHL9 (BioGRID) [PMID 33961781]; KLRC1 (BioGRID) [PMID 33961781]; LARP4 (BioGRID) [PMID 33961781]; LRRC55 (BioGRID) [PMID 33961781]; MCOLN1 (BioGRID) [PMID 33961781]; MIS12 (BioGRID) [PMID 33961781]; MRAP2 (IntAct/BioGRID) [PMID 28514442]; NDC80 (BioGRID) [PMID 33961781]; NF1 (BioGRID) [PMID 33961781]; NOC2L (BioGRID) [PMID 33961781]; NOL11 (BioGRID) [PMID 33961781]; NRSN1 (BioGRID) [PMID 33961781]; NSL1 (BioGRID) [PMID 33961781]; NUF2 (BioGRID) [PMID 33961781]; NUP160 (BioGRID) [PMID 33961781]; NUP98 (BioGRID) [PMID 33961781]; PDS5A (BioGRID) [PMID 33961781]; PEX19 (BioGRID) [PMID 33961781].
TPST2 interacts with PLAA (BioGRID) [PMID 33961781]; PMF1 (BioGRID) [PMID 33961781]; POTEI (BioGRID) [PMID 33961781]; PTCH1 (IntAct/BioGRID) [PMID 26186194, 28514442, 33961781]; RAB5IF (BioGRID) [PMID 33961781]; RAP1B (BioGRID) [PMID 33961781]; RMND1 (BioGRID) [PMID 33961781]; RNF5 (BioGRID) [PMID 33961781]; SAAL1 (BioGRID) [PMID 33961781]; SCARB2 (BioGRID) [PMID 35420441]; SCGB2A1 (BioGRID) [PMID 33961781]; SCGB2A2 (BioGRID) [PMID 33961781]; SCN4A (BioGRID) [PMID 33961781]; SEC62 (BioGRID) [PMID 33961781]; SELPLG (BioGRID/HPRD) [PMID 17558413, 35420441]; SETX (BioGRID) [PMID 33961781]; SLC30A1 (BioGRID) [PMID 33961781]; SLC39A4 (IntAct/BioGRID) [PMID 26186194, 28514442, 33961781]; SLC39A9 (IntAct/BioGRID) [PMID 28514442, 33961781]; SLC7A1 (BioGRID) [PMID 33961781]; SLC7A2 (BioGRID) [PMID 33961781]; SLC7A3 (BioGRID) [PMID 33961781]; SMIM5 (BioGRID) [PMID 33961781]; SPAG9 (BioGRID) [PMID 33961781]; SPC24 (BioGRID) [PMID 33961781].
TPST2 interacts with STX7 (BioGRID) [PMID 33961781]; TBC1D20 (BioGRID) [PMID 33961781]; TCTN2 (IntAct/BioGRID) [PMID 28514442, 33961781]; TGOLN2 (BioGRID) [PMID 35696571]; THADA (BioGRID) [PMID 33961781]; TMCO3 (BioGRID) [PMID 33961781]; TMED1 (BioGRID) [PMID 33961781]; TMEM106A (BioGRID) [PMID 33961781]; TMEM169 (BioGRID) [PMID 33961781]; TMEM59 (BioGRID) [PMID 33961781]; TNPO3 (BioGRID) [PMID 33961781]; TOMM40 (BioGRID) [PMID 33961781]; TOP3B (BioGRID) [PMID 35748872]; TPST1 (BioGRID) [PMID 33961781]; TRAM1 (BioGRID) [PMID 33961781]; TTYH3 (BioGRID) [PMID 33961781]; USO1 (BioGRID) [PMID 33961781]; VAC14 (BioGRID) [PMID 33961781]; XPO4 (BioGRID) [PMID 33961781]; XPO6 (BioGRID) [PMID 33961781]; YIPF6 (BioGRID) [PMID 33961781]; ZWINT (BioGRID) [PMID 33961781]; ZYG11B (BioGRID) [PMID 33961781].